Organism: Caenorhabditis elegans
Source: Alliance of Genome Resources disease annotations
Evidence codes: IEA electronic annotation

Associated genes (10):
- gst-10 (Glutathione S-transferase P 10;glutathione transferase): implicated via orthology, IEA based on GSTM1 (Hsa)
- jmjd-2 (Lysine-specific demethylase 4): marker via orthology, IEA based on KDM4B (Hsa), KDM4C (Hsa)
- elpc-1 (Elongator complex protein 1): implicated via orthology, IEA based on ELP1 (Hsa)
- ptc-3 (Protein patched homolog 3): implicated via orthology, IEA based on PTCH2 (Hsa), Ptch1 (Mmu)
- ptc-1 (Protein patched homolog 1;SSD domain-containing protein): implicated via orthology, IEA based on PTCH2 (Hsa), Ptch1 (Mmu)
- gst-23 (Glutathione S-transferase): implicated via orthology, IEA based on GSTM1 (Hsa)
- hmp-2 (Armadillo/beta-catenin-like repeat protein;Beta-catenin-like protein hmp-2): implicated via orthology, IEA based on CTNNB1 (Hsa)
- ver-1 (Protein ver-1): marker via orthology, IEA based on PDGFRA (Hsa)
- cdk-4 (Cyclin-dependent kinase 4 homolog): marker via orthology, IEA based on CDK6 (Hsa)
- apr-1 (Adenomatous polyposis coli protein;Adenomatous polyposis coli protein-related protein 1): implicated via orthology, IEA based on APC (Hsa)

Further genes annotated to more specific terms (2):
laf-1, vbh-1

Disease: medulloblastoma
An infratentorial cancer that is located in the lower part of the brain and is a type of primitive neuroectodermal tumor.
Identifier: DOID:0050902
Synonyms: brain medulloblastoma; circumscribed arachnoidal cerebellar sarcoma; CNS PNET; CPNET; desmoplastic medulloblastoma; desmoplastic medulloblastomas
Parent terms: is a infratentorial cancer; is a Primitive Neuroectodermal Tumors
Child terms with annotated genes: childhood medulloblastoma (2)
